Ferroptosis drivers, FerrDb: gene and evidence
Organism: Homo sapiens
Each line gives the evidence, then the gene.

MMP9 drives ferroptosis by regulating GPX4 and iron signaling [MMP9 promotes Ferroptosis; validated; PMID 39252956] -> MMP9
Both the in vivo and in vitro results demonstrate that miR-451a was significantly enriched in the IRI renal tissues and cells, exacerbating ferroptosis [MIR451A promotes Ferroptosis; validated; PMID 39590298] -> MIR451A
Lnc_011797 promotes ferroptosis and aggravates white matter lesions [Lnc_011797 promotes Ferroptosis; validated; PMID 39688577] -> Lnc_011797
Overexpression of circPOLA2 promoted lipid peroxidation and ferroptosis in NSCLC cells, thereby inhibiting cell proliferation and migration, while knockdown of circPOLA2 exerted the opposite effects [circPOLA2 promotes Ferroptosis; validated; PMID 39310771] -> circPOLA2
Taken together, silencing lncRNA93358 could attenuate erastin-induced cell death, inflammation, oxidative stress and ferroptosis [lncRNA93358 promotes Ferroptosis; validated; PMID 39107569] -> lncRNA93358
AMPD3 mediated mitochondrial function and induced ferroptosis in vivo [AMPD3 promotes Ferroptosis; validated; PMID 39474068] -> AMPD3
Downregulation of miR-155–5p suppressed mitochondrial damage and ferroptosis in LPS-treated FHC cells [MIR155 promotes Ferroptosis; validated; PMID 39286078] -> MIR155
Furthermore, mechanistically, we found that MDH2 inhibits the proliferation of ccRCC by promoting ferroptosis, while enhancing the sensitivity of ccRCC to ferroptosis inducers, promoting lipid peroxidation [MDH2 promotes Ferroptosis; validated; PMID 39138167] -> MDH2
TRIM22 promoted KAT2A ubiquitination degradation to reduce H3K9ac enrichment levels in the GPX4 promoter region, and facilitated ferroptosis, thereby inhibiting HCC cell invasion and metastasis and in vivo growth and metastasis [TRIM22 promotes Ferroptosis; deduced; PMID 39698827] -> TRIM22
